GO term: D-arabinono-1,4-lactone oxidase activity
Species: Saccharomyces cerevisiae S288C
Database: Gene Ontology annotations
Description: Catalysis of the reaction: D-arabinono-1,4-lactone + O2 = dehydro-D-arabinono-1,4-lactone + H2O2 + H+.
Identifier: GO:0003885
Parent terms: is a oxidoreductase activity, acting on the CH-OH group of donors, oxygen as acceptor
Aspect: molecular function
Evidence codes: IBA biological aspect of ancestor; IDA direct assay; IEA electronic annotation; RCA reviewed computational analysis

Genes annotated directly (1):
- ALO1 (D-arabinono-1,4-lactone oxidase): enables, IDA PMID:10094636; IEA; IBA; RCA (part of dehydro-D-arabinono-1,4-lactone biosynthetic process; occurs in cytosol; has input dioxygen; has input D-arabinono-1,4-lactone; has output hydrogen peroxide)
